Organism: Homo sapiens
Source: Enrichr library Rummagene signatures
Set type: gene sets mined from supplementary tables of open-access papers
Resource: https://rummagene.com/

Labelled up (19):
- ANXA2P2 (annexin A2 pseudogene 2)
- AREG (amphiregulin)
- LAMC2 (laminin subunit gamma 2)
- LAMB3 (laminin subunit beta 3)
- MCM6 (minichromosome maintenance complex component 6)
- MMP9 (matrix metallopeptidase 9)
- ADAM8 (ADAM metallopeptidase domain 8)
- LAMC1 (laminin subunit gamma 1)
- SDC4 (syndecan 4)
- DGKH (diacylglycerol kinase eta)
- LSR (lipolysis stimulated lipoprotein receptor)
- EEA1 (early endosome antigen 1)
- ANXA2 (annexin A2)
- UAP1 (UDP-N-acetylglucosamine pyrophosphorylase 1)
- BID (BH3 interacting domain death agonist)
- NUCB2 (nucleobindin 2)
- TLR7 (toll like receptor 7)
- GGH (gamma-glutamyl hydrolase)
- ALDOC (aldolase, fructose-bisphosphate C)

Gene set: PMC8168470-Table 5.Xlsx-Casp-1 GSDMD Up-GSE120280-TC1
Study: PMC8168470, GSE120280
